GO term: AnxA2-p11 complex
Species: Rattus norvegicus
Database: Gene Ontology annotations
Description: A heterotetrameric protein complex comprising two Annexin A2 (AnxA2) monomers and two copies of its binding partner, S100 protein p11 (S100A10).
Identifier: GO:1990665
Synonyms: (A2.p11)2 complex; (p11)2.(AnxA2)2 complex; Annexin A2-p11 complex; AnxA2.p11 complex; AnxA2:S100A10 heterotetramer
Parent terms: is a protein-containing complex
Aspect: cellular component
Evidence codes: ISO sequence orthology

Genes annotated directly (2):
- S100a10 (S100 calcium binding protein A10): part of, ISO
- Anxa2 (annexin A2): part of, ISO
